# abolished glycerol dehydrogenase activity

Organism: Schizosaccharomyces pombe
Source: PomBase single-locus phenotype annotations

A molecular function phenotype in which glycerol dehydrogenase activity is absent.

Genes whose perturbation gives this phenotype (1):
- gld1 (glycerol dehydrogenase Gld1): gld1+ (wild_type, Overexpression, Enzyme assay data) PMID:20396879; gld1delta (deletion, Enzyme assay data) PMID:20396879

Identifier: FYPO:0000794
Synonyms: glycerol dehydrogenase activity abolished
Parent terms: is a abolished catalytic activity; is a abnormal glycerol dehydrogenase activity
